# Lsd1/2 complex

Organism: Aspergillus nidulans FGSC A4
Source: Gene Ontology annotations
Aspect: cellular component
Evidence codes: IEA electronic annotation

A nucleosome-binding protein complex that comprises two SWIRM domain histone demethylases and two PHD finger proteins. The complex is involved in transcriptional regulation via heterochromatic silencing and the regulation of chromatin boundary formation, and was first identified in fission yeast.

Genes annotated directly (1):
- aof2 (putative lysine-specific histone demethylase Aof2): part of, IEA

Identifier: GO:0033193
Synonyms: SAPHIRE complex; Swm complex
Parent terms: is a protein-containing complex; part of chromosome
